Isha (Insulator su(Hw) mRNA adaptor)
Drosophila melanogaster, TransmiR v3, ChIP-seq

Level 1: binding at a predicted promoter (1):
dme-mir-10404
